# facial nerve disease

Organism: Danio rerio
Source: Alliance of Genome Resources disease annotations
Evidence codes: IEA electronic annotation

A cranial nerve disease that is located in the facial nerve (seventh cranial nerve.

Associated genes (12):
- adcyap1a (adenylate cyclase activating polypeptide 1a): marker via orthology, IEA based on Adcyap1 (Rno)
- adcyap1b (adenylate cyclase activating polypeptide 1b): marker via orthology, IEA based on Adcyap1 (Rno)
- cd59a (CD59 molecule (CD59 blood group) a): marker via orthology, IEA based on Cd59b (Rno)
- clu (clusterin): marker via orthology, IEA based on Clu (Rno)
- csf1a (colony stimulating factor 1a (macrophage)): marker via orthology, IEA based on Csf1 (Rno)
- csf1b (colony stimulating factor 1b (macrophage)): marker via orthology, IEA based on Csf1 (Rno)
- gfra1a (gdnf family receptor alpha 1a): marker via orthology, IEA based on Gfra1 (Rno)
- gfra1b (gdnf family receptor alpha 1b): marker via orthology, IEA based on Gfra1 (Rno)
- hgfb (hepatocyte growth factor b): implicated via orthology, IEA based on Hgf (Rno)
- ly97.2 (lymphocyte antigen 97, tandem duplicate 2): marker via orthology, IEA based on Cd59b (Rno)
- ly97.3 (lymphocyte antigen 97, tandem duplicate 3): marker via orthology, IEA based on Cd59b (Rno)
- ndufa5 (NADH:ubiquinone oxidoreductase subunit A5): marker via orthology, IEA based on Ndufa5 (Rno)

Further genes annotated to more specific terms (26):
bdnf cdk5 cdk5r1a gabrg1 mhc1uba mhc1uma mhc1zba mhc1zca mhc1zda mhc1zea mhc1zfa mhc1zja mymk ntrk2a ppiaa ppiab ppifa tp53 tubb2 tubb2b tubb4ba tubb4bb tubb4bl tubb5 tubb6
zgc:65894

Identifier: DOID:1756
Synonyms: acquired facial neuropathy; cranial nerve VII diseases; cranial nerve VII disorders; Facial Myokymia; Facial Myokymias; facial nerve diseases
Parent terms: is a mouth disease; is a cranial nerve disease
Child terms with annotated genes: Moebius syndrome (1); facial neuralgia (6); facial paralysis (11); Melkersson-Rosenthal syndrome (8)
